Organism: Mus musculus
Source: singleCellBase
Tissue: Retina

Markers, PMID 31843893 (6):
Cd24a, Il6ra, Jchain, Prdm1, Sdc1, Tnfrsf17

Cell type: Plasma cells, Retina
Papers: Comprehensive analysis of a Mouse model of spontaneous uveoretinitis using single-cell RNA sequencing
